# life span variant WBPhenotype:0000039

Organism: Caenorhabditis elegans
Source: WormEnrichr library Phenotypes WormBase 2018
Set type: genes associated with a phenotype

Genes (199):
eif-3.B, gcy-18, adh-1, dod-22, ins-7, sod-3, T07C4.3, unc-13, cox-4, nac-2, unc-17, hsp-90, ppt-1, tps-2, sgk-1, bir-2, hsp-1, hsp-16.2, rps-3, atg-16.2, asah-1, fasn-1, let-711, stdh-1, coq-8,
mtl-1, gpd-2, scl-1, ser-5, dhhc-12, dod-3, tir-1, cbp-1, let-363, coq-6, hsp-16.11, F13G3.7, age-1, fkb-3, pes-2.1, fat-7, rrf-3, coq-4, unc-104, nac-3, pugs-2, AC8.1, elt-3, daf-1, coq-2,
dod-18, tax-4, inf-1, ftn-1, hsp-12.6, dhhc-8, vit-4, pmk-1, ath-1, dod-19, ins-30, mdt-15, R12B2.13, aldo-1, vit-3, spp-12, coq-3, mtl-2, trx-1, nipi-3, ZK1290.18, dod-6, mev-1, lbp-3, tag-307,
unc-63, 21ur-15583, frh-1, aqp-1, old-1, sod-5, gcn-2, cox-7C, sca-1, sod-1, sdhb-1, mfsd-13.1, hsp-16.49, thn-1, cyp-34A9, arl-3, C54G4.7, hsp-16.1, ndub-7, hsp-16.48, tph-1, ugt-1, sodh-2, atp-3, C08A9.3,
spp-1, asp-3, T08G5.1, coq-1, vit-2, R12B2.6, T19A6.1, C15F1.13, unc-26, sip-1, slo-1, mrpl-47, dhhc-4, dod-21, lbp-8, slc-25A32, rib-2, unc-70, cku-70, cha-1, atp-1, cox-5B, chc-1, pept-1, cyp-13A4,
dao-3, C47E8.4, hsp-70, dod-17, dhhc-11, mdl-1, bec-1, ipgm-1, T20G5.8, F57B9.3, unc-78, vha-6, Y71F9AL.1, acs-17, cld-1, gcy-6, pes-2.2, lgg-1, dhhc-14, sqv-6, dod-23, stdh-2, parp-1, dbd-11, dhhc-2,
aak-2, T02H6.11, akt-1, dhhc-13, acdh-1, C42D8.9, snt-1, spe-10, rict-1, dod-24, abtm-1, daf-2, dhhc-9, glp-1, eif-1, ges-1, smg-1, lbp-7, cep-1, acr-16, dhhc-1, sdhd-1, xbp-1, sod-2, gpd-3,
hsp-110, clk-1, daf-16, cct-6, nuc-1, dod-20, vit-5, ctl-3, mai-1, tps-1, ctl-2, cpr-1, ifg-1, asp-18, coq-5, pigb-1, lys-7, nhx-2, ctl-1, icl-1, lbp-5, cyp-35B1, ins-18, cchl-1
